neuroprotective
Homo sapiens, Harmonizome dataset GeneRIF Biological Term Annotations

Set type: biological term
Association: gene-biological term associations from literature-supported statements describing functions of genes
Measurement: association by literature curation

Genes (122):
- A2M (alpha-2-macroglobulin)
- ADCYAP1 (adenylate cyclase activating polypeptide 1)
- ADIPOQ (adiponectin, C1Q and collagen domain containing)
- ADNP (activity dependent neuroprotector homeobox)
- ADORA1 (adenosine A1 receptor)
- AKT1 (AKT serine/threonine kinase 1)
- ANG (angiogenin)
- APOA1 (apolipoprotein A1)
- APOE (apolipoprotein E)
- APP (amyloid beta precursor protein)
- BAX (BCL2 associated X, apoptosis regulator)
- BCHE (butyrylcholinesterase)
- BCL11A (BCL11 transcription factor A)
- BCL2 (BCL2 apoptosis regulator)
- BCL2L1 (BCL2 like 1)
- BDNF (brain derived neurotrophic factor)
- CD300LF (CD300 molecule like family member f)
- CHRNA7 (cholinergic receptor nicotinic alpha 7 subunit)
- CNR1 (cannabinoid receptor 1)
- CNR2 (cannabinoid receptor 2)
- CNTF (ciliary neurotrophic factor)
- CREB1 (cAMP responsive element binding protein 1)
- CRH (corticotropin releasing hormone)
- CSF2 (colony stimulating factor 2)
- CSF3 (colony stimulating factor 3)
- CSF3R (colony stimulating factor 3 receptor)
- CXCL12 (C-X-C motif chemokine ligand 12)
- CYP19A1 (cytochrome P450 family 19 subfamily A member 1)
- DHCR24 (24-dehydrocholesterol reductase)
- DNAJC5 (DnaJ heat shock protein family (Hsp40) member C5)
- EGF (epidermal growth factor)
- EIF2AK2 (eukaryotic translation initiation factor 2 alpha kinase 2)
- EPO (erythropoietin)
- EPOR (erythropoietin receptor)
- ESR1 (estrogen receptor 1)
- FGF2 (fibroblast growth factor 2)
- FTMT (ferritin mitochondrial)
- GAD1 (glutamate decarboxylase 1)
- GAD2 (glutamate decarboxylase 2)
- GAL (galanin and GMAP prepropeptide)
- GCG (glucagon)
- GDNF (glial cell derived neurotrophic factor)
- GHRH (growth hormone releasing hormone)
- GJA1 (gap junction protein alpha 1)
- GPR37 (G protein-coupled receptor 37)
- GPR37L1 (G protein-coupled receptor 37 like 1)
- GRM3 (glutamate metabotropic receptor 3)
- GRN (granulin precursor)
- GSK3B (glycogen synthase kinase 3 beta)
- HERPUD1 (homocysteine inducible ER protein with ubiquitin like domain 1)
- HIF1A (hypoxia inducible factor 1 subunit alpha)
- HK2 (hexokinase 2)
- HPX (hemopexin)
- HSD11B1 (hydroxysteroid 11-beta dehydrogenase 1)
- HSPA1A (heat shock protein family A (Hsp70) member 1A)
- HSPA9 (heat shock protein family A (Hsp70) member 9)
- HSPB2 (heat shock protein family B (small) member 2)
- IGF1 (insulin like growth factor 1)
- IGF2 (insulin like growth factor 2)
- IL10 (interleukin 10)
- IL12A (interleukin 12A)
- IL1B (interleukin 1 beta)
- IL3 (interleukin 3)
- JUN (Jun proto-oncogene, AP-1 transcription factor subunit)
- KITLG (KIT ligand)
- LAMTOR3 (late endosomal/lysosomal adaptor, MAPK and MTOR activator 3)
- LIF (LIF interleukin 6 family cytokine)
- MAPK14 (mitogen-activated protein kinase 14)
- MEF2D (myocyte enhancer factor 2D)
- MIR134 (microRNA 134)
- MIR203A (microRNA 203a)
- MME (membrane metalloendopeptidase)
- MMP2 (matrix metallopeptidase 2)
- MMP9 (matrix metallopeptidase 9)
- MS4A6A (membrane spanning 4-domains A6A)
- MT3 (metallothionein 3)
- MTOR (mechanistic target of rapamycin kinase)
- NDP (norrin cystine knot growth factor NDP)
- NEFH (neurofilament heavy chain)
- NFE2L2 (NFE2 like bZIP transcription factor 2)
- NFIL3 (nuclear factor, interleukin 3 regulated)
- NFKB1 (nuclear factor kappa B subunit 1)
- NGB (neuroglobin)
- NGF (nerve growth factor)
- NGFR (nerve growth factor receptor)
- NRDC (nardilysin convertase)
- NRG1 (neuregulin 1)
- NTF3 (neurotrophin 3)
- NTRK1 (neurotrophic receptor tyrosine kinase 1)
- NTRK2 (neurotrophic receptor tyrosine kinase 2)
- PAFAH2 (platelet activating factor acetylhydrolase 2)
- PARK7 (Parkinsonism associated deglycase)
- PDPK1 (3-phosphoinositide dependent protein kinase 1)
- PHB1 (prohibitin 1)
- PINK1 (PTEN induced kinase 1)
- PRDX2 (peroxiredoxin 2)
- PRKN (parkin RBR E3 ubiquitin protein ligase)
- PROM1 (prominin 1)
- RGS2 (regulator of G protein signaling 2)
- RPS6KA5 (ribosomal protein S6 kinase A5)
- S100B (S100 calcium binding protein B)
- SELENOP (selenoprotein P)
- SERPINI1 (serpin family I member 1)
- SGK1 (serum/glucocorticoid regulated kinase 1)
- SIRT1 (sirtuin 1)
- SLC7A11 (solute carrier family 7 member 11)
- SMAD6 (SMAD family member 6)
- SNCA (synuclein alpha)
- SNCAIP (synuclein alpha interacting protein)
- SOD1 (superoxide dismutase 1)
- SORL1 (sortilin related receptor 1)
- SREBF1 (sterol regulatory element binding transcription factor 1)
- TGFB1 (transforming growth factor beta 1)
- TIMP2 (TIMP metallopeptidase inhibitor 2)
- TLR3 (toll like receptor 3)
- TNFRSF12A (TNF receptor superfamily member 12A)
- UCHL1 (ubiquitin C-terminal hydrolase L1)
- UCP2 (uncoupling protein 2)
- VEGFA (vascular endothelial growth factor A)
- VIP (vasoactive intestinal peptide)
- XIAP (X-linked inhibitor of apoptosis)
- ZC3H14 (zinc finger CCCH-type containing 14)
